Organism: Sus scrofa
Source: Gene Ontology annotations
Aspect: biological process
Evidence codes: IBA biological aspect of ancestor; IEA electronic annotation; ISS sequence or structural similarity

Genes annotated directly (9):
- MEF2C (myocyte enhancer factor 2C): involved in, ISS
- LRMDA: involved in, IBA
- KIT (KIT proto-oncogene, receptor tyrosine kinase): involved in, ISS
- TYRP1 (tyrosinase related protein 1): involved in, IBA
- SOX10 (SRY-box transcription factor 10): involved in, ISS
- OR51E2: involved in, IEA
- ENPP1 (ectonucleotide pyrophosphatase/phosphodiesterase 1): involved in, IEA
- OCA2 (OCA2 melanosomal transmembrane protein): involved in, IBA
- CITED1 (Cbp/p300 interacting transactivator with Glu/Asp rich carboxy-terminal domain 1): involved in, IBA; IEA

GO term: melanocyte differentiation
The process in which a relatively unspecialized cell acquires specialized features of a melanocyte.
Identifier: GO:0030318
Synonyms: melanocyte cell differentiation; melanophore differentiation
Parent terms: is a pigment cell differentiation
